Organism: Rattus norvegicus
Source: miEAA, GO Annotations indirect mature

microRNAs (5):
rno-miR-124-3p, rno-miR-17-5p, rno-miR-21-5p, rno-miR-29a-3p, rno-miR-98-5p

microRNA set: postsynapse to nucleus signaling pathway (GO:0099527)
